Experiment (factor, PMID, method, cell type, species): TP53 23651856 CHIPSEQ MEF MOUSE
Species: Mus musculus (genes given as human orthologs)
Database: ChEA3, literature ChIP-seq library
Content: genes bound by the factor in one published ChIP-seq study

Putative targets (2792):
DLEC1, GAL3ST1, ACP2, PTK7, PTEN, ARHGAP26, ABHD6, H2AC7, MYO9B, FAS, OTULINL, MDM2, RFTN1, CFAP70, COL9A3, C1QL3, CTBP2, PCDHGB7, GDPD5, ERCC5, PTPN7, RFX7, HIVEP3, BHLHE41, H4C16,
TRUB1, NDUFA11, IFT27, C2CD2, AQP5, GTSE1, SH3GLB2, HS1BP3, BCL2L1, ADRB3, MPPED1, FNDC3A, PHYHD1, ZFYVE21, EEIG1, VPS53, FAM162A, PTBP2, CDC42SE2, SPIN1, TAF6, RALGPS1, OVCA2, GAP43, SEC22C,
EPHA2, BAIAP2, MRPS35, USP32, RRBP1, KCNC1, FKBP9, FBL, CHST15, ALK, VMP1, HIVEP1, PI4K2B, DCLK1, ERC2, TGIF1, VEGFD, UNC79, HSD11B1, UBA7, SCN4B, CCDC107, SMURF1, WDR38, DYNC1LI1,
NMRAL1, NDUFAB1, FKBP10, FBXL13, CPSF4, TNFRSF10B, ACSF3, BCL3, XAB2, MRPL39, GRIK3, RASA4, NOXO1, FLNA, ITGA5, GNA13, TTF1, SYNGR3, AFMID, CHST8, IGDCC4, SEPHS2, OSBPL3, EXT1, EDA2R,
KRT82, SACS, YKT6, STIM2, SLC7A1, SETD2, SLC1A3, HMBS, FRMD5, POLG, LHX2, MIR93, ATP6V0A4, MAP2K3, TAF9B, CHIT1, TEK, ARHGDIB, TTC7B, PIGZ, CISD3, PCDHGA10, ASCC1, CSPP1, LTB4R,
SMOX, BCAR1, LMOD1, SMOC2, GET1, GNAQ, TNFSF11, CLCNKB, BAHCC1, ITPRIPL1, H3C11, CEP131, CDC42BPG, PCDH15, CRHR2, VPS13D, TTLL10, KIF15, ADCY5, RPS27L, RBM43, HYAL3, PCBP3, LAMA5, SFMBT1,
NLK, TMEM11, PCDHGA9, NSMCE2, CLCNKA, MIR615, TNC, CMTM5, FRYL, PIGQ, SLC35E4, TRIB3, MCTP2, SIRAL2, AXL, AFF1, SCARNA2, IDO1, ERICH1, PHF20, ECE1, PCDHGA3, TVP23A, THAP11, SNX32,
FBF1, CTDP1, SLC22A16, PLEKHG6, PPP1R14A, DYRK3, PPM1A, SLC24A3, RPTOR, TTLL9, PLTP, NEU3, PGF, PRDM5, GLRX3, ARHGEF10L, FGF12, KCNN3, KMT5C, ARHGAP23, SGCD, RTN4R, GNAT2, DCLK2, VPS36,
DBP, NDEL1, AK1, HNRNPL, ASPSCR1, MIAT, N4BP1, TUT1, MTA3, CCNJL, PGAM2, TRMT5, TRIM47, PTPN14, DYSF, GXYLT2, ANG, CARD6, STK32B, PHC2, CRYBG1, RSBN1, ASAP3, GOLGA8A, GJC2,
GNA15, HIF3A, MRPL45, KRT84, SCEL, INPP4A, TSHZ2, RNF185, TRAIP, PDIA6, RIMS1, SIPA1L3, PGPEP1, DCBLD1, TRIM17, PIAS1, VPS25, LMNA, ADPRH, DHX37, BCAN, POPDC1, CALHM1, NUAK2, ULK1,
GAN, CASKIN2, VMAC, SLC38A9, TOP3B, OCA2, ELOVL5, SPAG9, DGCR8, KCNIP1, CLIC1, ARHGAP8, MICU1, ADRB2, DPP9, TLR5, CBFB, TMEM222, NUMBL, UBC, MTG1, STX7, SORL1, BOP1, ZFP64,
FAM174B, H2BP2, KASH5, CLRN3, PLXNA1, PRSS38, MICAL2, ELP2, BTBD9, NAPA, EEF1G, PRCP, LRRC45, TXLNB, RSPO3, NOS1AP, DLX2, GRIK4, OPN4, P4HA1, PTPRJ, HNRNPUL1, PCDHGB1, PCDHGB4, DOCK10,
SIVA1, CHST11, SYNJ2, KLHL38, COLEC12, THAP6, CHORDC1, TNKS2, PLEKHA6, BCL2L12, HSPG2, KCND2, PIWIL4, KDM2B, FAM168A, MET, MAPKBP1, TAOK3, CTNND2, CAPN5, PAM, HPSE, ATPAF1, PCDHGA1, OSBPL2,
SLC27A3, SYNE2, DBN1, DSTN, ADCY6, HAS1, SH3BP4, FRMD4A, RAB4A, MIGA1, PARK7, GSE1, DDX56, CTNNA1, CUEDC1, PEX6, ACVR1, SORBS1, BICRA, BNC2, ARRDC5, UBTD1, KCNH1, AFAP1L2, ORAI2,
DIS3L2, KCMF1, ACER3, OLFM1, DST, PTBP1, PALS1, DHX33, RRAS2, TCTN1, CNTNAP2, KLF6, JPH2, KLHDC1, CACNA1D, HRH1, NUDT15, PRNP, SGSM2, KCTD8, PPM1H, PTPN23, NLE1, PLD1, PKP1,
NELL1, HS6ST2, CDK2AP1, TCN2, TJAP1, TLE1, MUC5AC, DOCK6, ESRRA, BRMS1, SLC12A8, FBXO46, HSPA1B, ST6GALNAC6, SLC12A4, SLC8A1, LENEP, AFDN, FOXJ3, EVC2, ACY1, TTC12, FARP1, IL17RD, JADE1,
MRTFA, UBE3B, GUCY2EP, ABCC6, CSNK1G1, WRAP53, ESPN, CDYL, RXRA, DCP1A, CBL, UBAC1, CADM2, GZMM, LRRC7, ARRDC4, FABP6, JMJD7, PREPL, ACTN1, SRGAP2, SLC5A11, RPS7, TMEM167B, DNAJB2,
PML, IRAK1BP1, NTNG2, DIP2B, SHC3, CANX, CDKAL1, KRR1, PLA2G4A, NIPAL4, GPR176, LGR6, CAMK2N2, DUSP28, WDR18, ERCC8, MSRA, UNK, USE1, CNGA3, CABP7, ROBO1, AARS1, PRKG1, OPCML,
MORN1, HGS, ANKRD11, REXO4, SIRT3, RNF216, AP4S1, SEMA6A, MIR34B, NDUFS7, SLC39A6, FBXW7, SPATA18, EIF2B5, LEPR, MAFK, NUCKS1, DOP1A, UBE4B, NMNAT1, DNAJA3, RMRP, FAM124B, SVOP, PFKFB4,
SYT12, DLGAP2, EYA3, RGS3, TMBIM6, CNIH3, TBC1D16, HTR7, SORCS2, MIR129-1, CPT1C, RAB37, RIC8B, CDC20, FAM3C, ZFYVE28, CSRP1, PAK1IP1, CFLAR, WDTC1, ADD1, TMEM132C, SCFD2, DHX15, PSMB3,
TFDP1, VAC14, ZFAT, USP28, GUCY2GP, MAPK7, EIF5B, GFPT2, GSR, REEP1, SLC7A14, HIBADH, COL5A1, ACKR1, PIGV, METRN, PAPSS1, PIK3R3, ARHGAP27, SLC5A6, SH3GL3, TNFRSF12A, CDH20, ARL8A, PREB,
LRRC28, CUL4A, PCBP4, CSGALNACT1, GSG1, FAF1, NEK6, COL1A1, RALGAPA2, SNX15, SYNE1, PRPF18, SCMH1, NME9, FLOT1, GJA1, NEUROD1, CAD, MAP3K7, PAWR, DYM, GET3, ASIC2, FAM180A, FARP2,
ARHGAP19, PDE8A, TSEN54, UNC5B, ADGRG7, EPB41L1, MIR7-2, ANXA5, ROR1, PCDHGA4, SIK3, VANGL1, GSTZ1, ATP5MF, HS3ST3B1, RNGTT, SSBP3, XKR9, TOP2B, DUSP15, B3GALT5, CPSF1, RBP7, SYN3, PPDPF,
EPHX1, SAMD5, ATP6V1D, DEF6, MLH1, ZMIZ1, BRD2, TAF10, GOLIM4, ANKRD10, GRAP2, LYRM4, GPR20, TMEM192, CRYGA, TEX15, PARVA, MTUS1, MARK3, VPREB1, SAP30BP, EGR2, TNFAIP8, ACOT7, SAG,
FBXW4, VAPB, KLHL26, CD81, CALN1, COMMD3, TBC1D8, ANTKMT, GKAP1, ANKRD22, MYH7, CDH3, SLC8B1, CMKLR2, SDAD1, TRIM62, COL12A1, SNX18, HES1, TTC39A, CACNA1G, POM121, COL4A5, EPHA3, OTOG,
CCDC63, STK11, KLHDC3, PDE2A, UBE2J2, GEMIN5, PLXDC2, GPR155, RNF169, RNASE13, BABAM2, SUN3, LRIG2, SNX30, NLN, KCNJ4, TUBGCP2, NKAIN1, DYNC2I2, EFS, FYN, ZRSR2, PALM2AKAP2, AUP1, GNA14,
PCDHGA12, BLOC1S2, GRIA1, HR, TLL2, ADAMTS13, SLIT3, CCR4, STAT3, WHRN, EPS8L2, PDLIM5, NFIA, KLC1, GALNT2, GOLGA4, MCL1, TCF7L1, PHF5A, PODN, ODAD1, KLRG2, GGCX, NPAS2, TUBA8,
IGHMBP2, BLCAP, GHR, RARRES1, SPATA16, NFIC, CGREF1, IL27RA, CALD1, BMI1, GYPA, NT5C3B, PPARD, PDLIM1, STAM, ELMO1, DNAJB5, CAPZB, TRPV3, SLC45A1, EHD1, ABL1, MPHOSPH10, PPM1D, FNTB,
COMMD9, CBR4, GAS2, ATP8B4, FOXN4, OGFOD2, PAOX, MYO7A, LOX, SLC71A1, PPP2R2C, SSBP2, SLC25A36, PCNT, MVP, PVALB, COPS6, C2CD3, ADAM22, PTPRE, INPP5F, RBM17, SNTB1, TNRC6C, H4C14,
OCIAD1, DCUN1D3, EIF4G3, DAPK1, MUS81, TSR1, H1-5, SLC9A1, EHD4, USP29, ANO10, CDCP1, COL18A1, GGPS1, DPY19L4, HECW2, NMU, SH3RF3, MED15, RAMP2, MMRN2, SUPT3H, ZSWIM7, ULK4, DNM3,
ZSWIM6, PYY, ESRP1, KRT7, SERTAD1, XAF1, TUBE1, CIC, MFAP4, TDRD5, GNG12, RBM47, ABTB3, APBB2, ATXN2L, CSTA, ADGRB3, POLR1G, GPR107, TUBB4B, SPINK6, DDIT4, DLEU7, RAP2B, ECE2,
DRAP1, NHEJ1, SHISA4, BAHD1, RRM2, FAM43A, ZBTB8B, PDE3A, GPATCH8, FOSL1, SARDH, WWOX, SLMAP, ANO4, AEBP2, FAT1, NMNAT2, HIC1, SERINC5, PXDN, HS3ST6, SYNPO, GPR132, PNKD, ATXN7L3,
RHOF, PMM1, FAM13B, USP39, CCDC122, RAD18, CD248, HACE1, MAPKAP1, NOD1, CRAMP1, SCAND1, ATXN1, ITGA2B, TMBIM4, RNF181, CHD9, GREB1, PPP5C, MSH2, ADD3, SASH1, RMDN2, MBD2, KRT85,
NEDD9, SLC12A7, FOS, SELENOM, FAHD1, GALNT10, SMPD4, FUT4, CENPT, DSE, CCAR1, TTC9, ISYNA1, DYNC1I1, ZFP28, NOS2, MS4A2, MCM7, ATG7, CACNA2D3, GABPB1, MEG3, DNAJB12, SRMS, WNT8A,
PIM3, NR4A1, SDSL, BCKDK, MED10, ARL15, AKIRIN1, PYM1, TUSC2, MSRB1, VWA5B2, LPP, EIF3L, MRPL44, SLC4A11, OTUD7A, ARID5B, UCP3, TNRC18, POMT2, FGD2, SCRG1, FBXW9, CNTN4, JPT2,
PER1, PRPF6, GBGT1, NEDD4L, CD44, ZC3H4, PEX14, ATXN7L1, FAM120A, LAMC3, PHF2, TOB2, STX12, SYNGR1, CPNE5, TNPO1, RWDD3, GFRA1, IFT54, GABBR2, PVT1, ISY1, GNE, PLK2, HGFAC,
PBX4, ELMO2, YLPM1, ANXA1, MAMLD1, ETV4, WTIP, DDI2, NPVF, RAD50, ADPRS, GABPB2, NAA50, ACKR4, HAPLN3, RABGAP1L, NFIX, PLIN3, COPS7B, TUBD1, UBXN6, FBXL3, CLDN4, WDR41, ICAM1,
COL4A6, PPP1R13L, RPL27, SMG7, IER5, EXOSC7, SHROOM4, HELB, ARMC1, PIP5K1C, OTUD4, VPS26C, HPS5, NFAT5, NRIP2, LNPEP, ZBTB20, ITSN1, ARHGEF3, WDR36, TCF7L2, MFGE8, GLIPR1, MRPS28, CRTC1,
COMMD2, ELFN1, ANTXR1, P3H2, LRRC8C, CAMLG, WDR46, KSR2, THOC6, DIPK1B, ENY2, DLGAP4, ZNF280D, CDK9, ATP8A2, FOXN3, YME1L1, THBS1, MPHOSPH9, TMEM44, FOXK1, RNF4, MAPKAPK5, RNASEK, NLRC5,
RUNX1, DHRS3, SACK1D, NAALADL1, CNOT10, EFNA1, HMMR, ANKK1, H3-3B, ACAP1, DNAJB4, PSRC1, POLR1B, DMWD, CPPED1, NDST1, TMEM255A, PTK2B, TBCA, ARCN1, NME1, RPL18, SLC4A8, DMRTC2, ADGRD1,
CCDC85C, ANKRD44, SPACA6, SLC28A1, LRRTM3, MLEC, KANK1, DMPK, TADA2A, CSMD1, TIPIN, TMEM184A, HOXA1, CASZ1, CLDN6, CRELD1, MFN1, EPHA4, PMAIP1, TENM4, ITGB5, LRP1, FKBP8, PTPN22, CERT1,
SRP68, TANC1, GORASP2, TPD52, ERBB3, PCGF2, PDE6D, VAT1, ANK3, LPIN1, INPP4B, DOCK9, BET1L, PCDHGA2, PLAUR, UNC13D, TNS1, MPP1, TRIO, ARID1A, RGS12, SLC43A2, SACK1E, SPACA4, ESPL1,
ZFAND4, TTC19, ATP6V1E1, PPP1R27, ATXN2, LZIC, ALOX12, GIPC2, SSU72, MAGI1, MLLT11, SPOCD1, BMP7, APP, GTF3C3, CRIM1, VEGFA, CEBPB, TBC1D31, OBSL1, NANS, SEC14L1, MYH9, WNK4, TBL3,
RAB15, DDIT4L, NOD2, SETD7, RABGEF1, SRGAP3, CABP1, PHLDA3, MTMR10, LIPM, PTPA, TXNRD1, DMRTB1, CXCL11, PFDN4, RANBP3, TULP4, SLC13A3, DRC9, TSC2, ACAN, GRIP1, PPHLN1, COLQ, ANK1,
MRPL12, NDUFAF2, MED4, FAM181B, CDH13, GRIA3, ZMYND8, TMEM150A, PRPS2, RINL, MCEE, KAT2B, ANO3, SEMA5A, SNRK, NUP214, AHNAK, VGLL3, BMP2K, SYTL2, CAMK4, BACH2, PROS1, ARHGAP10, MEGF9,
PSME3IP1, MSI2, MID1, CIAO3, PRKCB, RACK1, PRKRIP1, DOK1, DNAJC15, GRIP2, CACNB3, KCTD11, FAM185A, ARL6IP4, FZD1, SFI1, H2BC6, COX6A1, MXRA7, PTPN21, ACSBG2, GLIS1, TPP1, DUSP13B, BCL2L11,
MBNL2, MTHFD1, RING1, COQ2, GDNF, TRAK1, PRKAR2B, MAP4K3, CHST14, KAT7, SCGB1C1, NPB, KLHL29, MRPL52, STRA6, TRAPPC9, CSDC2, PFAS, NT5C1A, R3HDML, ENTREP2, RFX1, SLC23A3, NF1, PHLDB1,
RIN2, SPOP, PTK6, TSPAN9, RNPC3, CDK5RAP1, BBC3, MEA1, FAM110A, NPAS3, RIN1, MIR34C, ADAMTS16, CORO2B, TXNDC2, RBMS1, TANGO6, NUDT14, NAV2, PPCDC, PALB2, RDH16, ALDH1L1, FAM107A, PSTK,
NSD3, APOD, SREBF2, IFT80, TGFBR2, SAMSN1, PLS3, KLHL12, INSYN2A, PNPLA6, PPP1R12A, PTGDR2, ARID4B, SMOC1, KCNMA1, MIR25, NPRL3, PDGFB, ANKRD6, ALKBH1, ELF4, UBE2R2, KIF22, MXD4, BIVM,
PACSIN2, EIF5, TTC4, ZBTB42, ANO2, LHFPL4, PRELID2, S100A6, ART3, FOXP2, PLOD2, AMN1, MSRB3, ECT2, RND3, CHRM3, IRF2BP2, HMGCLL1, RET, RB1, B3GALNT2, JAG2, ACAP2, UBTD2, AGAP1,
GPSM1, BDKRB1, LHCGR, PTPRN, RHOA, CTPS1, NKAIN3, MYOG, LEMD1, ACOX1, SND1, PCDH12, SCUBE3, DGKH, PRRT3, SLC2A9, GRHL2, CASP14, AIF1L, GSAP, DCAF7, ANKMY1, TAX1BP1, LOXL3, SPINT2,
MARK4, IL13RA2, NDUFS8, STK35, TGFBR3, ANTXRL, SGCA, GALR2, AZIN2, RLN3, ADAMTSL1, ASB7, GPN3, DCHS1, CALHM2, GSDMD, TNS3, SYNDIG1L, DBNL, MREG, MYO1G, SOX5, MYBPC3, FBLN2, PLEKHO2,
ARSJ, DPAGT1, SAAL1, NAA80, DQX1, SLC39A4, ANAPC11, GDF15, KCNQ5, PDCD6IP, STX11, KRT74, SRGAP1, SLC6A6, MDM4, SESN1, PTK2, AFAP1L1, COL8A1, LGALS3BP, BMP6, B4GALNT1, HACD2, NBEAL2, SCRN2,
TIAM1, ZC3H18, ANXA8, NISCH, RAB21, PLEKHG3, KLC4, CUBN, GPC5, PIDD1, UBXN11, APAF1, MBNL1, COL23A1, LRRFIP1, TMEM63B, TOM1L2, TACC2, VWCE, RAB11FIP4, CHAF1A, ARID3A, TAS1R1, CREB5, CSNK1E,
EGFR, TSFM, SETD4, WDFY4, TRERF1, TMC1, CIMIP2A, TRIM11, WNT7B, CHCHD6, CHD6, HOXC5, PCDHGA5, MXD1, ALDH3A2, PEPD, ITGA11, GATD1, SEC23A, SSR2, TRAF3, HRAS, ARNT2, MRI1, SOHLH2,
LRRC18, FOXP1, POLR3B, TXNL4A, SLC33A1, MYO5A, ABHD14A, MINK1, NSUN6, FGGY, LTBP1, FRMPD4, LDLRAP1, DACT3, RRM1, COL2A1, ITPKA, RFTN2, GRPEL1, KRT72, CLK3, PCDHGA8, EYA4, ACOX3, DEPDC7,
TJP2, FGF18, LSG1, RAC3, NOP53, RXRB, NINJ2, ALG3, PGK1, TMC6, GNA11, HCFC2, MIR24-2, MESP2, SOX30, DCTN1, RPS6KA5, CELSR2, JUP, POGLUT3, HCFC1R1, CFL1, ZC3H10, LZTFL1, ILK,
ATG4A, MEGF10, FBXO28, NUDT9, HPRT1, ATP2B2, PCDHGA6, PTPRR, CDH4, KIF6, CHMP6, SMARCA4, ADAMTSL4, CUL7, NCKAP5L, FPGS, LRSAM1, ACTN4, MRPL34, GAS6, SNORD96A, CDKN2B, FBLN5, ODF4, EMD,
MMP14, PTPRVP, AMPD2, ALDH8A1, AQP2, MANBAL, FIGLA, PITPNM2, MIX23, CCNG1, RBPMS, RXYLT1, RGMA, JMJD4, SNRPD2, PLXNB2, COL8A2, LRP6, MACROH2A2, CCN1, SLIT1, ALDH3B1, CORO7, SSPN, UBE2D3,
PDSS2, ERP27, INSRR, KCNK4, DSCAML1, PACSIN1, EXOSC6, CSTF2T, KCNAB1, ANO6, SLC8A3, AKT1, PRODH2, LRRC30, SNTA1, LRRN2, SERAC1, ALPK2, NES, PSAPL1, PDE7A, CDC34, JMJD6, RAB2B, MIXL1,
IRAK3, RAD51B, CCDC8, PARP11, LRCH3, RPL41, NUP54, SPHK2, PTGR3, ELOVL1, GATB, NPR2, RNF145, DRG1, NINL, PIR, SLF2, SLC19A2, CCNF, BIRC5, GCNT2, ZSWIM4, NDE1, ARHGEF17, FAT2,
SCTR, METTL27, DENND2B, KLHL8, ACKR3, RIPPLY3, AP3D1, TTYH2, EN1, MIR100, HSPB8, ANTXR2, FOXO3, RBFOX1, RFLNA, SLC25A18, VAMP2, XTBD1, GLIPR2, B4GALT1, TRIM32, INPP5B, JUNB, CISH, GGTA1P,
TMEM143, ADRM1, CCDC137, PPP2R2B, BTAF1, METTL6, LHFPL3, ANKS1B, HAUS2, SERPINE2, ZBTB7B, SOCS3, ZMAT5, SDHAF3, POLE3, INPP5J, CEP164, POPDC2, PPP1CC, WNT9A, SLC39A13, IRF4, ADCY10, USP10, SMARCD3,
RPS6KA1, TLCD3B, RP9, HDAC4, MROH1, PA2G4, FKBP6, APOBEC1, MYO1D, CCNC, HSPA4, MIR106B, ZBTB46, MYOM3, CAMK2D, RAB23, KAT6B, ESRRB, GLRX2, MAPRE3, TPST1, IL20RB, LLPH, EED, MAZ,
PPP3CA, SLFNL1, CAMK1D, TSPAN4, TSNAXIP1, MIR99B, ITGB4, MBP, UBE2V2, GLI2, PTPRD, TOMM20, TMEM17, KPNB1, HUS1, MARCKSL1, SLC25A45, HEPACAM, MTA2, MAP4K5, SNORA17B, AK5, MVB12B, BRINP2, CDCA4,
MAP2K1, SNORD95, CPNE2, TSKU, CARHSP1, MICALL2, POLR2L, MRPS14, CHD2, COL5A2, DRC10, H2AJ, REV1, DNAJC9, FABP5, PMEPA1, RAB40C, IMPDH1, CASS4, CAMKK1, CORO1C, B3GALT4, SPRED1, MRPL1, TSHZ1,
CRLF2, TACO1, PKP4, MPL, PFDN5, EBF1, TARBP1, DAB2IP, PRR5, SRC, FHL2, ORC5, PXN, PPIL3, DLG2, MEGF11, NEK9, MED18, MYBPHL, ABHD14B, PPP2R5D, PCDHGB2, CRB1, BTG1, AGPAT5,
GAPVD1, AP3S2, MAN2B2, CDC14A, ARHGAP15, PDGFA, ARHGAP35, JKAMP, MAP4K4, MNAT1, UGT1A10, PPP3R1, MSH6, FAM114A1, BAG3, GAMT, PTGES, CRYAB, LPAR6, GPC6, RBL2, SRSF9, TMEM120B, SCML4, MAN2A2,
ROBO4, IPO9, PTPRG, TMEM38A, FBXO2, GFER, HYDIN, OTUB1, EIF4EBP1, NOTCH1, FAM170B, LTB4R2, GTF3C1, SKIC3, PLA2R1, SERBP1, SNORD91A, NUP188, DCAF4, SNHG7, SOX6, DROSHA, TRIM41, BFSP2, ORM1,
DDX46, BTRC, BMPR2, GPR146, DGKA, KLF7, DSP, DNAJC18, PPM1F, ITGA9, MBTD1, RASA3, EFNA3, DOCK1, BST2, ZC3H12A, DDAH2, SLC7A4, SMYD4, AP2B1, ANO8, LRRC46, PRPF8, NCLN, LMTK2,
RPP14, SNCG, TMED4, NUDCD2, NIF3L1, DCXR, PLEK2, MED17, FOXJ1, AEN, MED12L, EFEMP2, DDC, SLC1A7, PRKCA, BMPER, ARC, ZMYND11, FES, TMUB2, ARMC9, ANXA6, FBXW11, DRG2, PCDHGC3,
TRIP4, NUBP1, KIAA1217, CHCHD4, SLC25A17, XIRP1, GAREM1, MERTK, ALDH2, RBM33, SLC6A8, ATP6V1A, H1-9P, RCBTB2, CLNK, CD47, HCN4, LRRC1, RBFOX2, SRR, WDR43, FAM78A, SERGEF, FOXL1, EZR,
RBMS3, PCGF5, TENM1, PGM2L1, PARP8, KIF13B, MIF, ASAP1, NRG3, MTSS2, HIVEP2, TSNAX, NARS2, ASB16, TMPRSS11E, PROX2, LANCL1, MRPL21, ARHGAP11A, SCX, GCOM1, GARIN1B, PCDHGC4, TRDMT1, TXNL1,
PDK4, MEAF6, INTS3, SCN3B, SETBP1, S100A5, FHL3, KCNV2, VAMP4, PARD3B, CALY, PLCB4, CSF1, SIN3A, TIMM44, MASTL, WDR25, CDK14, CNNM2, GALNT18, ETS1, PCDHGA11, MPP7, SYF2, OGT,
MYH7B, CARS1, WWC1, CCDC86, TET1, PPIA, NCF2, H2AX, COL11A2, CIDEB, PRMT1, DDX54, KLHL21, LDB1, MACO1, TAFA2, POLE2, MINDY4, MAPK6, PSD3, SH3BGRL2, SAC3D1, TWSG1, XRCC3, ENC1,
SMARCA2, BIRC3, NYX, ANKRD2, PTP4A2, TAF4, HPCAL1, GDE1, GARIN5B, RAP1GAP2, SPRYD4, RASGRP3, SYTL1, MGAT5, TTC3, PPP2R3A, SIX5, BMS1, NSUN7, DYNLT4, PRKAG2, MPP2, USP2, KRT5, HINT1,
PLEKHM1, LAPTM4A, BCR, HDAC1, URB1, VGLL4, HMG20B, SH2B1, DPY30, LAMC2, ACE2, CSTF1, NGF, NCEH1, NEAT1, SPESP1, SORCS3, SLC66A3, PSMG3, MAML3, ZMAT3, NKD1, MKLN1, DHX16, CTXN1,
MPPE1, AP2A1, SLC25A22, NOCT, PDCL, CELF1, SPOCK1, PIGH, GBP3, LRRC20, WNT4, CILP, WBP11, CPEB3, NAP1L1, TNIK, RBKS, LRPPRC, PUM2, DDB2, TMEM212, DYRK1A, BST1, DPEP3, SPC25,
ABLIM1, RPL31, NRP1, RAPGEF6, ARHGEF19, USP30, MTA1, TEKT2, SEC14L5, ANKRD53, HYAL2, RGL2, ADGRL2, SEMA3C, LEO1, LTK, SCAP, SPTY2D1, EI24, SLC38A6, CXCL10, TMEM168, ABHD5, CTNNBL1, SLC35B2,
SCRT2, PRX, GYS1, RASAL2, MIR27A, RNFT1, PKD2L1, TTBK1, GOLGA5, GIPR, TAC4, CELF3, FTO, LRRC57, WDR35, PDGFC, ADAM8, LTBP2, CCDC74A, KIF5C, RNF220, ITPKC, STOML1, TAFA1, TMCC3,
P2RY14, ANO1, COL27A1, TBCD, ALDH1A3, ARL13B, MIR219A1, RPLP2, LACTB, VAV3, TPST2, MGLL, PRKD2, S100A4, SNX9, WDR54, ABHD1, NKX3-1, FOXC1, SCARB2, GFM1, F8A1, SLC23A2, ELF1, RAB44,
TRIAP1, MAP3K6, MACROD1, SLC25A3, KLF12, NDST3, NOL9, BTBD7, MIR125A, WNT5A, DNMT3A, SLC25A10, CEL, TATDN3, RNF10, SNX11, GRHL3, RARA, MYT1L, IL25, PPM1L, NCBP2, PLA2G4B, NELL2, UST,
UBL4B, LHFPL6, RASD2, FAM20C, DHX35, TNPO2, ANKS1A, ITGB1, NSUN3, RPGRIP1, ABHD12, TSHR, ZXDC, LASP1, LRRC59, CWC25, SCO1, PDZD2, CD80, CCDC78, DENND6B, ABHD8, MGST2, BCAP31, PTER,
EPN2, KIF16B, CDH11, GRAMD1B, RNF150, CACNG6, RAB31, GNB4, BHLHE40, SPI1, RCAN1, CUX1, PLCH1, SLC43A3, HSD17B8, NUTF2, CRIP2, MAPKAPK3, NSL1, ARHGEF15, BRIP1, PTPRF, NTNG1, ERCC4, GALNT7,
GARS1, TNFRSF18, LRFN3, PTPRN2, LIF, MYG1, PPEF2, THBS4, PAFAH2, METTL21A, ATXN10, CCDC12, PCSK6, NMT1, CNBP, CTSD, CYP26B1, PTP4A1, GMDS, ERGIC1, MED25, GLIS3, TUBB6, FARS2, VPS41,
EDC3, SCHIP1, SP7, TBC1D2, LRRC8A, THRA, GOSR2, LRRC17, BBS9, RAB1A, CSMD3, NUP210L, NECTIN1, GALNT9, ATF1, CAPN2, WDFY2, UVRAG, NOS1, PCDHGB5, LOXL4, AIRN, ERCC1, LAMA2, AVPI1,
ENTPD6, TMEM196, UGT1A9, DVL3, LDB3, MAML1, DCDC2, NTSR2, NKTR, COX6B2, TRIM63, ALAD, BANF2, HTRA2, NUDT2, DOP1B, EPS15L1, NAT14, VASN, IFFO2, MECOM, RTKN, NCAPH, RNF157, ARHGAP24,
FIBP, CCDC88A, DGKI, NINJ1, FAM78B, CTNNA3, WSCD2, MGMT, TRAPPC10, AHDC1, CRYZL1, EFNA4, ADO, PRDX2, NGFR, HSPA1A, PPP2R5C, HSPA4L, LIN28B, NUP210, BEGAIN, CD151, PSD2, SF3A3, AAAS,
BMP5, EMX2, IER3, TMEM198, FAM13C, PDS5A, TRMT112, TTC28, CCIN, NCOA5, DAGLA, CHCHD5, MPDZ, LATS1, RHBDF2, MAST4, MARS2, ALG8, RDH8, KCNN4, RNF125, CANT1, TWIST2, SDC1, DFFB,
MIR23A, BICDL2, PTPN1, OLFM3, MRPS31, POLK, MYO5B, HMG20A, DDR2, AIG1, TCF12, CPEB2, CEP85, TMEM59L, FGF14, PERP, BCL11B, RBCK1, STARD13, LARGE1, TMEM255B, PPP1R8, FHAD1, PUS10, IZUMO1R,
ARAP2, CAMK2B, MIDN, HAGHL, TAB2, CTSW, PRICKLE2, DLG5, H4C4, KANK2, UBA2, ARL5B, SYT2, ENHO, UBE2E2, CLIP2, DGKD, PSMB7, STIM1, PCDHGA7, PRRG4, ARID1B, PTPRM, CPZ, ARAP1,
PDE7B, SAA3P, TNPO3, PARD6G, NFATC3, ATP5MC2, AVIL, RPS6KA2, TEX261, ARMC8, LRTM1, TRAF4, PEX3, BANP, PLK3, RNPEPL1, DDX18, CNDP2, SNAP23, QPCTL, UGGT1, THAP1, MSH5, P2RX6, HS3ST1,
PLCD3, MMP2, RHOD, CCBE1, SNTG2, NME2, CROCC, GIPC3, KIFC1, MYBL1, LMTK1, RAP2A, EXOC4, TMC8, PDRG1, STOX2, GNG7, FBXO42, ZFP36L1, LMO1, MPZL1, GLS2, KY, ASPA, MRPS16,
THAP2, H2BC8, MSN, TGFBR1, MCRIP1, NCOR2, BDNF, PTMA, TMTC3, LMNB1, AKAP13, NEO1, TXNRD2, BEST2, BTG2, BMAL1, KIF27, LYRM7, ST13, USP24, MRPL14, ADRA1D, FREM2, YJU2B, ABTB1,
DYTN, SDCBP, NTRK1, ADAMTS2, SNAP47, PIP4K2B, VKORC1L1, MMP28, LLGL2, DLX1, NBEA, EAF1, ADCK1, ARIH1, SMC3, SLC20A2, OS9, NCKAP5, DISC1, VCAM1, EMP3, CDH26, CAB39, PXK, ECD,
AUTS2, PCLO, HSPB2, LRP5, TBXA2R, PRKCD, NSMAF, SETD5, YWHAG, TTLL5, ADCY4, PRSS2, PCYT2, ELL, ENG, ADAM19, ITSN2, BCL11A, TUT4, CLCN2, MYO16, IQCH, ANAPC4, PPY, MAN2C1,
GCC2, CDC16, MYO1H, NMD3, CADM4, PRR7, SERPINF1, DR1, PRKAR1A, ADAT2, PROX1, SMG6, ZC3H11A, CCDC68, RFC2, IFIT2, UCK2, DUT, CLPB, TMEM214, KCNQ1, NTRK2, ARHGAP28, TRIP12, MAPK9,
STX16, PDCD11, CELF5, LIMA1, TUFM, PEBP4, IMPA2, RTEL1, TMEM45B, ST3GAL3, NXN, B3GNT2, STX18, PSMC3, GORAB, PAK4, KCTD1, HSPA1L, ARB2A, TEAD1, PRSS23, TMC7, CDC25A, HAGH, SNORA17A,
KDM6B, CCDC97, TOPORS, LRRC56, BPTF, ADSS1, MIR493, UNC13C, AP4M1, MIR132, LRCH1, NEK8, CMTM7, TRAFD1, CACNA1A, FAABTP, THRB, NPC1L1, CKAP2, CYP2U1, H3C4, HYAL1, AJUBA, ONECUT3, SLC39A7,
TNFSF8, LYPD6, CHRNE, CACNA1C, HEMK1, NNAT, PFDN6, RALGDS, SHISAL2A, ERBB4, AURKA, MPRIP, DERL2, DHRS7B, SCN3A, COL26A1, ACAD11, PWWP2A, CTNNBIP1, XPO7, PRRT2, JMJD1C, S1PR3, DRC12, HOXC6,
MRPL33, RERE, ZCCHC24, TRIM44, ARHGEF12, ARHGAP22, RPRM, SLC2A1, TRIM7, MLF2, RAPGEF1, MOB3B, HNF4G, OPRM1, SAMD8, FAM131A, MAN1C1, SLC34A3, VSNL1, ADORA2B, VPS13C, CTNNAL1, ELAVL4, RANBP17, ELK3,
EPB41L3, ARFGAP3, ST6GALNAC3, SLC26A10P, CPEB1, SIRT7, PCGF3, ST14, ADK, CERS6, PLD5, TAB1, FST, TOX2, FNDC3B, IQSEC1, DPYSL5, SNUPN, FGFBP3, VKORC1, DENND2C, KCNJ5, TNRC6B, MAT2A, SRD5A1,
DZIP1, NR1I4, SULF2, CXCL17, KIF21B, AGA, JAG1, PALLD, CEBPA, SH2B3, PRKCH, MATN3, MIER2, MCM3AP, SP6, PPFIA4, ILKAP, ROBO3, KIF13A, NCK2, CALM1, IDO2, SPSB1, NIN, QSER1,
BAX, KLHL42, KLHL20, TTC17, SNX20, PKD1, RNASE4, RCHY1, MLLT3, SLCO3A1, ARL16, BCL7A, PCDHGC5, GALNT6, RASA2, ASPH, TEF, MYO10, EIF4G1, LCLAT1, NCOA1, RRP15, CASQ2, GFPT1, KIRREL1,
NCS1, MIR212, QSOX2, SNX4, KIF18B, GATC, PLD3, FNDC8, RANBP10, ANGPTL2, SESN2, CACHD1, ERP29, DBH, ATP9A, CD109, ARVCF, CORIN, ITGB6, FHIT, SH3BGR, FBXO34, CEP290, PLCG1, SH3BGRL3,
MACROD2, VTI1A, SP1, NLRC3, TMEM43, MIR338, CLTC, ZC2HC1C, SLC14A2, ATG2B, CNOT8, TGFB2, DNAH11, MIRLET7E, PRKCE, LRIG3, OSBPL11, TTC38, SMYD3, RPS6KB1, STK3, SLC37A3, SGCB, SNORD23, ADAMTS14,
FAM53B, ACBD4, BOD1, SLC3A1, EHD2, PDE6G, DRC3, PHTF1, EPHX4, NFE2L2, SH3KBP1, ATRNL1, NCAM1, FADD, COQ8B, HES2, KCTD10, FLNB, PGS1, MRPL4, KALRN, ZFHX3, GPC4, CTNNA2, PHLDB2,
CAMTA1, ROR2, ATG4C, SCN2B, CMTM6, IFIT3, RSU1, CIRBP, HSP90AB1, GRAMD4, NDUFC2, SFSWAP, EPAS1, DNAI7, TIMP3, KLHDC7A, COL24A1, SIT1, TCIRG1, FRMD8, CCDC85B, GLI3, RORA, AFF3, MAGEB18,
ADCY2, SENP7, PCDHGB6, ERG, ASTN2, ST3GAL2, ZFAND3, AFG1L, IRAG1, SLC41A2, OSTM1, HK1, TRPM2, PIEZO1, NR1H3, COBL, VOPP1, UNC45B, RPS19, CDC6, IL7, GALNT15, TALDO1, ETHE1, TXNIP,
PTP4A3, GDF3, TEX2, ME3, EPHB2, PAX7, ADGRB1, CLSTN1, NUF2, CACYBP, FOXN2, PITPNM3, ANKFY1, FGFBP1, PRRC2B, DHDH, SCUBE1, CREB3L2, LAPTM5, DPH1, DDA1, UHMK1, ALG14, HS2ST1, ARHGEF28,
DRC11, CDKL1, VIPR1, CDC23, F11R, FSCN2, CDKN1A, TMEM53, CRISPLD2, MRPS2, SNAPC2, UTP20, SYT13, INTS1, MAD1L1, PPP4R2, P2RY6, IL21R, CCDC13, PRSS36, NDUFB6, NIBAN2, CLMN, SMTN, H2BC7,
QRFP, GADD45A, NHS, CIMAP1A, CADM3, IQGAP2, AMOTL1, FUZ, ADCYAP1R1, GTF2I, SSH2, N4BP2L1, TMEM131, NF2, TRPM1, IFI35, PHYKPL
